Organism: Homo sapiens
Source: Enrichr library DepMap WG CRISPR Screens Broad CellLines 2019
Set type: genes whose CRISPR knockout reduces the fitness of a cancer cell line
Resource: https://depmap.org/

Genes (338):
NDUFB5, PIAS1, ZNF705A, ADAM30, SAMD4B, ZFTRAF1, ATP5PF, HNF1B, NF1, USP19, POTEI, LENG1, EEF1E1, GOLGA6L6, NDUFA5, PNISR, WDFY3, TRPV6, SREBF1, CIT, RPL13A, MEAF6, SP2, RXRA, BORCS5,
ZNF335, COP1, CRIPT, SLC25A48, FERMT1, NPIPB5, RBM15, TM9SF2, GTF2F1, C3orf38, DAZAP1, PTP4A2, ATXN7L3, EP300, APOC1, SLC4A5, DGCR8, PBX4, CDC25B, EIF4EBP1, NDUFA9, TSC22D2, SLC26A11, ACLY, FASN,
AGBL4, KRAS, USP2, KRT17, KMT2D, YWHAZ, SLC38A2, MCRS1, TUSC2, OR4N4, RRAGC, NDUFS8, ST3GAL1, CYP4F11, STXBP3, JKAMP, WAPL, LRRC3, DOT1L, BET1, AHCYL1, LIMS1, PPME1, STXBP1, BEGAIN,
HRAS, NDUFB9, TMEM127, ZDHHC7, SHOC2, MTA2, WDR48, AP1G2, TRNP1, KCND3, PMM2, PSD4, UQCC1, CDH1, CENPP, OR9G1, PARVA, DPPA3, TTC7A, ANKS6, PCNT, EFR3A, MOGS, HDHD5, PTAR1,
RASL10A, NUP58, TTC14, ACACA, EIF2AK4, NANOS3, CIMIP2A, ATAD3B, NDUFA13, RAB13, TADA1, HSPA8, GABPB1, AAAS, ALG8, PAN3, TRMT10C, BRPF1, DIDO1, OPA1, FOXM1, NR2F2, FMO1, CSKMT, GTF3C3,
EED, OR2A1, LCE2A, GGCX, IGF2BP2, XPOT, GOLGA8N, SECISBP2L, UBE2Z, CTNNA1, KIF20A, IHO1, EPC1, COCH, CASQ2, IFNLR1, SLC32A1, IL12RB2, RREB1, PDE6B, TAF6L, C12orf56, SRI, VPS26A, CA5A,
ARHGAP5, TULP1, ZNRD2, BRD8, NFYA, RPS26, ACTR5, DCPS, MEN1, OTOS, ZNF524, ASNS, NUDCD2, MARK2, ESRRA, NDUFS1, TRIP13, TAF12, NTHL1, MIGA2, OXLD1, ARNT, SPDYC, NEMF, NCOA6,
CCDC51, GEMIN2, KCTD10, KLF16, FURIN, TAF13, ALX3, CHLSN, ADAR, CKS1B, ATP5PB, PRAMEF5, TADA2B, SP1, MIMS1, NDUFB7, COX10, TUFM, TMA7, CTNNB1, AK1, CS, ZBTB7A, FIS1, DPH2,
GPRIN1, UCN, UBIAD1, MRPL1, DHX58, VAC14, SERINC4, SLC1A5, PSME2, SOX9, RAB10, PCDHA13, TUBB4B, NUDT22, HIPK1, EPS8L3, TOX4, WIZ, PXN, UBE4B, TCEA3, ARHGEF7, DDRGK1, RAD23B, LTBP3,
TMEM41B, SETX, PRKAR2A, CYFIP1, MATR3, DDX19B, OST4, RBM33, FOXN4, SLX9, UBFD1, BPTF, SMARCA5, MMP17, RHEB, PCIF1, TAF1A, FADD, RIF1, RBM38, HNF1A, GRIN2D, VDAC1, CDK4, TEAD4,
NSRP1, ILK, ZNF629, CWC25, ACTG1, DNAJA1, DUSP16, ZNF658, DNMT1, AP3B1, DDX28, SIAH1, UCHL5, BPNT1, RASD2, PEX1, ME2, MEX3B, PUM1, RAD1, JHY, ATP2B1, C8orf33, SH3PXD2A, AMD1,
PIK3CA, USP35, CTDSP2, FAM161B, VWA8, MPZL2, WDR59, KLF5, VPS37C, GIGYF1, SLC39A10, ARRDC1, ZDHHC16, ARHGAP9, SMAD7, OR6C6, CLCC1, DET1, ITGAV, TYW1B, OR4N2, CFAP144, CA7, PPP6R3, PBX2,
ABT1, ATP5F1A, UMPS, FBXO11, FCGR1BP, DNAJB6, FLII, GATA6, NDUFA10, ZBTB39, IRS2, TFAP4, ST7, DFFB, PRRX2, OGFR, DPH5, CD101, DTD2, ZBTB7B, H3-5, SEPHS1, ALDH16A1, PRSS12, ASPM,
MTRNR2L3, VCPIP1, SATB2, DIAPH1, PIGH, HNRNPCL1, CDH5, BET1L, CCND2, BRAT1, UMODL1, CDK12, VPS36

Set: LS1034
